Compounds and their targets, DGIdb
Organism: Homo sapiens
Each line gives the genes, then the name.

VKORC1 (PharmGKB) -> FLUINDIONE
VKORC1 (inhibitor; ChEMBL) -> WARFARIN SODIUM
VKORC1 (inhibitor; ChEMBL, TTD, TdgClinicalTrial) -> TECARFARIN
VNN1 (inhibitor; GuideToPharmacology) -> VANIN-1 INHIBITOR [PMID: 33196323]
VNN1 (inhibitor; GuideToPharmacology) -> EXAMPLE 25 [WO2018228934]
VSIR (TTD) -> ONVATILIMAB
VWF (NCI); BAX (NCI) -> TNP-470
VWF (TTD) -> DA-697b
VWF (inhibitor; ChEMBL, TTD, TdgClinicalTrial) -> CAPLACIZUMAB-YHDP
VWF (inhibitor; ChEMBL, TdgClinicalTrial) -> EGAPTIVON PEGOL
VWF (positive modulator; ChEMBL) -> VONICOG ALFA
WAS (TTD) -> Hematopoietic stem cell gene therapy
WAS (TTD) -> WASP gene therapy
WDR5 (inhibitor; GuideToPharmacology) -> COMPOUND 41 [PMID: 35436124]
WDR5 (inhibitor; GuideToPharmacology); CRBN (GuideToPharmacology) -> MS40
WEE1 (DTC) -> SJ000259188
WEE1 (inhibitor; ChEMBL, GuideToPharmacology) -> AZENOSERTIB
WT1 (TTD) -> INNO-305
WT1 (TTD) -> WT1-targeted autologous dendritic cell vaccine
WT1 (TTD) -> WT1 peptide vaccine
WT1 (TTD) -> WT-4869
WT1 (TTD) -> FPI-01
WT1 (TTD) -> DNA vaccine, University of Southampton/Inovio
WT1 (TTD) -> GSK-2130579A
WT1 (vaccine; ChEMBL) -> OMBIPEPIMUT-S
WT1 (vaccine; ChEMBL) -> GALINPEPIMUT-S
WT1 (vaccine; TALC) -> WT-1 (WILMS TUMOR) ANALOG PEPTIDE VACCINE
XCR1 (agonist; GuideToPharmacology) -> XCL1
XCR1 (agonist; GuideToPharmacology) -> [125I]XCL1 (HUMAN)
XCR1 (agonist; GuideToPharmacology) -> XCL2
XDH (NCI) -> SIALYL TN ANTIGEN
XDH (NCI) -> OTERACIL POTASSIUM
XDH (NCI); BCL2 (NCI); MYC (NCI) -> HYPOXANTHINE
XDH (PharmGKB) -> thioxanthine
XDH (TTD) -> PMID27841045-Compound-136
XDH (TTD) -> PMID27841045-Compound-137
XDH (TTD) -> PMID27841045-Compound-143
XDH (TTD) -> Azaindole derivative 6
XDH (TTD) -> Azaindole derivative 7
XDH (TTD) -> Azole benzene derivative 3
